Hypoglycosylation of alpha-dystroglycan
Homo sapiens, Human Phenotype Ontology gene annotations

A reduction in the degree of glycosylation of alpha-dystroglycan in muscle tissue.

Identifier: HP:0030046
Parent terms: is a Abnormal muscle fiber alpha dystroglycan

Genes with this phenotype in their diseases (11):
- DAG1 (dystroglycan 1): Muscle-eye-brain disease with bilateral multicystic leucodystrophy (ORPHA:370997, frequent); autosomal recessive limb-girdle muscular dystrophy type 2P (OMIM:613818, 1/1)
- GMPPB (GDP-mannose pyrophosphorylase B): Congenital muscular dystrophy with intellectual disability (ORPHA:370968, very frequent); Congenital muscular dystrophy with cerebellar involvement (ORPHA:370959, very frequent); muscular dystrophy-dystroglycanopathy (congenital with brain and eye anomalies), type A14 (OMIM:615350); 2 more
- CRPPA (CDP-L-ribitol pyrophosphorylase A): autosomal recessive limb-girdle muscular dystrophy type 2U (OMIM:616052); ISPD-related limb-girdle muscular dystrophy R20 (ORPHA:352479, very frequent)
- FKTN (fukutin): Congenital muscular dystrophy, Fukuyama type (ORPHA:272, very frequent); autosomal recessive limb-girdle muscular dystrophy type 2M (OMIM:611588, 3/3)
- GOSR2 (golgi SNAP receptor complex member 2): muscular dystrophy, congenital, with or without seizures (OMIM:620166, 1/1)
- POMT2 (protein O-mannosyltransferase 2): Congenital muscular dystrophy with intellectual disability (ORPHA:370968, very frequent); Congenital muscular dystrophy with cerebellar involvement (ORPHA:370959, very frequent)
- POMT1 (protein O-mannosyltransferase 1): Congenital muscular dystrophy with intellectual disability (ORPHA:370968, very frequent); Congenital muscular dystrophy with cerebellar involvement (ORPHA:370959, very frequent); autosomal recessive limb-girdle muscular dystrophy type 2K (OMIM:609308, 5/5)
- POMK (protein O-mannose kinase): Congenital muscular dystrophy with cerebellar involvement (ORPHA:370959, very frequent)
- LARGE1 (LARGE xylosyl- and glucuronyltransferase 1): Congenital muscular dystrophy with intellectual disability (ORPHA:370968, very frequent)
- POMGNT1 (protein O-linked mannose N-acetylglucosaminyltransferase 1 (beta 1,2-)): Congenital muscular dystrophy with cerebellar involvement (ORPHA:370959, very frequent)
- FKRP (fukutin related protein): Congenital muscular dystrophy with intellectual disability (ORPHA:370968, very frequent); Congenital muscular dystrophy with cerebellar involvement (ORPHA:370959, very frequent)
